Organism: Drosophila melanogaster
Source: FlyEnrichr library GO Biological Process GeneRIF
Set type: genes linked to the term through PubMed papers that mention both

Genes (18):
- SAK (Sak kinase)
- sau (sauron)
- Nedd4 (Nedd4)
- hh (hedgehog)
- cindr (CIN85 and CD2AP related)
- mir-1 (mir-1 stem loop)
- ci (cubitus interruptus)
- Rab1 (Rab1)
- Thor (thor)
- ana2 (anastral spindle 2)
- tor (torso)
- eff (effete)
- Tak1 (TGF-beta activated kinase 1)
- fra (frazzled)
- shg (shotgun)
- Cog7 (Component of oligomeric golgi complex 7)
- gcl (germ cell-less)
- Cul3 (Cullin 3)

Gene set: regulation of post-translational protein modification (GO:1901873)
